GO term: TAP1 binding
Species: Bos taurus
Database: Gene Ontology annotations
Description: Binding to the TAP1 subunit of TAP (transporter associated with antigen processing) protein.
Identifier: GO:0046978
Parent terms: is a TAP binding
Aspect: molecular function
Evidence codes: IEA electronic annotation

Genes annotated directly (3):
- TAP2 (transporter 2, ATP binding cassette subfamily B member): enables, IEA
- TAPBP (TAP binding protein): enables, IEA
- LOC618733 (transporter 2, ATP-binding cassette, sub-family B (MDR/TAP)-like): enables, IEA
